# alpha-beta T cell proliferation (GO:0046633)

Organism: Mus musculus
Source: miEAA, GO Annotations indirect mature

microRNAs (1):
mmu-miR-210-3p
